Organism: Homo sapiens
Source: Gene Ontology annotations
Aspect: biological process
Evidence codes: IEA electronic annotation; IMP mutant phenotype; ISS sequence or structural similarity

Genes annotated directly (4):
- MYH10 (myosin heavy chain 10): involved in, ISS; IEA
- MYH9 (myosin heavy chain 9): involved in, ISS; IEA
- NKD2 (NKD inhibitor of Wnt signaling pathway 2): involved in, IMP PMID:18504258
- STX11 (syntaxin 11): involved in, IMP PMID:24227526

Further genes annotated to more specific terms (10):
SNAP29, STX2, SNAP47, STX19, SNAP23, STXBP1, STX1B, PRRT2, SYT1, SNAP25

GO term: vesicle fusion to plasma membrane
Fusion of the membrane of a vesicle with the plasma membrane, thereby releasing its contents into the extracellular space.
Identifier: GO:0099500
Parent terms: is a vesicle fusion; is a exocytic process
Child terms with annotated genes: synaptic vesicle fusion to presynaptic active zone membrane (11)
